Organism: Homo sapiens
Source: DisGeNET, all sources
Class: Finding

Score 0.1 to 0.3 (13):
JAG1, KIF2A, MYBPC1, SMO, STIM1, USP7, PIGQ, TRIP11, KMT2B, DIMT1, WAC, FA2H, TBCK

Disease: Secondary Caesarian section
UMLS: C4072904
